# positive regulation of bone resorption

Organism: Xenopus laevis
Source: Gene Ontology annotations
Aspect: biological process
Evidence codes: ISS sequence or structural similarity

Any process that activates or increases the frequency, rate or extent of bone resorption.

Genes annotated directly (2):
- def8.L (differentially expressed in FDCP 8 homolog L homeolog): acts upstream of or within, ISS
- def8.S (differentially expressed in FDCP 8 homolog S homeolog): acts upstream of or within, ISS

Identifier: GO:0045780
Synonyms: up regulation of bone resorption; up-regulation of bone resorption; upregulation of bone resorption
Parent terms: is a regulation of bone resorption; is a positive regulation of multicellular organismal process
Regulates: positively regulates bone resorption
